Skin Pigmentation
Homo sapiens, DisGeNET, all sources

UMLS: C0037290
Class: Organ or Tissue Function

Score 0.1 to 0.3 (24):
- DUT (deoxyuridine triphosphatase)
- FANCA (FA complementation group A)
- IRF4 (interferon regulatory factor 4)
- MC1R (melanocortin 1 receptor)
- OCA2 (OCA2 melanosomal transmembrane protein)
- SLC12A1 (solute carrier family 12 member 1)
- TYR (tyrosinase)
- PROZ (protein Z, vitamin K dependent plasma glycoprotein)
- HERC2 (HECT and RLD domain containing E3 ubiquitin protein ligase 2)
- RALY (RALY heterogeneous nuclear ribonucleoprotein)
- CEP152 (centrosomal protein 152)
- MYEF2 (myelin expression factor 2)
- SLC45A2 (solute carrier family 45 member 2)
- GNG2 (G protein subunit gamma 2)
- DEF8 (differentially expressed in FDCP 8 homolog)
- PRTFDC1 (phosphoribosyl transferase domain containing 1)
- ATP8B4 (ATPase phospholipid transporting 8B4 (putative))
- SEMA6D (semaphorin 6D)
- SPATA33 (spermatogenesis associated 33)
- SLC24A5 (solute carrier family 24 member 5)
- SHC4 (SHC adaptor protein 4)
- CTXN2 (cortexin 2)
- SLFN12L (schlafen family member 12 like)
- LINC01491 (long independently transcribed non-coding RNA 1491)
